# TP53 Regulates Transcription of Cell Cycle Genes

Organism: Homo sapiens
Source: Harmonizome dataset Reactome Pathways 2024
Set type: pathway
Association: protein-pathway associations from curated pathways
Measurement: association by literature curation

Genes (49):
CNOT8, RBL1, PLAGL1, CDK1, CCNE2, PCNA, E2F7, PLK2, CNOT9, CNOT11, CNOT2, PLK3, CNOT12, SFN, RBL2, CNOT1, TFDP1, CNOT6L, E2F1, GADD45A, PRMT1, RGCC, CDK2, TP53, CCNE1,
CCNB1, AURKA, BTG2, BAX, CARM1, CNOT6, CNOT10, CCNA2, EP300, ZNF385A, ARID3A, CCNA1, TFDP2, E2F4, CNOT3, PCBP4, NPM1, CDKN1B, CNOT7, E2F8, CPAP, CDKN1A, CDC25C, CNOT4

Link: https://reactome.org/PathwayBrowser/#/R-HSA-6791312
